GO term: interleukin-11 binding
Species: Macaca mulatta
Database: Gene Ontology annotations
Description: Binding to interleukin-11.
Identifier: GO:0019970
Synonyms: IL-11 binding
Parent terms: is a growth factor binding; is a cytokine binding
Aspect: molecular function
Evidence codes: IEA electronic annotation

Genes annotated directly (1):
- IL6ST (interleukin 6 cytokine family signal transducer): contributes to, IEA
